microRNA set: PRSS53
Species: Homo sapiens
Database: miEAA, miRTarBase mature

microRNAs (1):
- hsa-miR-335-5p
